NCIH524
Homo sapiens, Harmonizome dataset CCLE Cell Line Gene CNV Profiles

Set type: cell line
Association: gene-cell line associations by copy number variation of gene across cell lines
Measurement: copy number variation by microarray

High copy number (334):
LINC00488, C3orf85, LINC00861, GUCA1C, DPPA2, LINC00648, WDR49, NHS, SNTB1, MORC1, PIK3C2G, CFAP52, DHRS7C, CASC8, MIR1204, POU5F1B, PVT1, RCVRN, GLP2R, USP43, USP7, PWRN2, GAS7, TEFM, MIR4733,
DPRXP4, RNF135, ADAP2, MYC, MIR193A, MIR4725, MIR365B, SH3GL1P2, MGC12916, CDRT15, COX10, ATAD5, MIR4724, OMG, EVI2B, RAB11FIP4, CDC42EP4, CPSF4L, MTNAP1, CRLF3, TBC1D29P, LRRC37BP1, SUZ12P1, HS3ST3B1, CFHR1,
CORO6, EVI2A, COG1, SSTR2, VCF1, USP17L8, RFNG, TP53I13, GIT1, ABHD15, ANKRD13B, UBALD2, SIRT7, PYCR1, MAFG, MAFG-AS1, MYADML2, STRA13, ASPSCR1, NOTUM, PCYT2, NPB, MGC16275, RPL38, BAIAP2,
QRICH2, NPTX1, CEP131, NDUFAF8, TEPSIN, MIR4730, ENDOV, LOC100507351, SPHK1, MGAT5B, P4HB, ARHGDIA, ALYREF, PPP1R27, MCRIP1, GCGR, MIR636, SRSF2, METTL23, SCARNA16, SNHG20, LOC400620, CHMP6, BAIAP2-DT, MIR4316,
FASN, ZACN, DCXR, RAC3, EXOC7, LRRC45, DUS1L, GPS1, DNAI2, TTYH2, MIR423, MIR3184, RNF157-AS1, NSRP1, FLJ45079, PRPSAP1, ANAPC11, GPRC5C, KIF19, BTBD17, GPR142, MIR3065, MIR338, MIR657, MIR1250,
TRIM47, TRIM65, MRPL38, UNC13D, WBP2, FOXJ1, GOSR1, AANAT, FBF1, CPD, HID1, CDR2L, ATP5PD, MRPL58, OTOP3, OTOP2, CD300E, FDXR, CD300C, KCTD2, SGSH, SLC26A11, RNF157, SLC25A10, MRPL12,
TMEM105, LINC00482, SLC38A10, MFSD11, LOC100294362, RNF213, MIR3186, CD300A, CD300LB, NF1, JMJD6, ARL16, MIR4740, HGS, ST6GALNAC1, SNORD1A, SNORD1B, ST6GALNAC2, USH1G, CCDC137, OXLD1, TSPAN10, PDE6G, GALR2, EFCAB5,
UBE2O, GRIN2C, NAT9, SLC38A12, TMIGD1, JPT1, ARMC7, NT5C, SLC16A5, SLC39A11, CDK3, CYGB, PRCD, SNORD1C, SNHG16, CD300LD, CD300LD-AS1, RHBDF2, LINC00469, SUMO2, NUP85, SOCS3, SSH2, MXRA7, FADS6,
ACTG1, SRP68, CD300LF, NHERF1, MIR3615, BLMH, SLC6A4, RAB37, SEC14L1, TEN1, TEN1-CDK3, ACOX1, NPLOC4, MIR4738, UNK, H3-3B, EVPL, SDK2, MIR4523, LOC100287042, GGA3, MIF4GD, MRPS7, FAM30A, EIF4A3,
GAA, LGALS3BP, CANT1, ENGASE, SYNGR2, AFMID, TK1, IL40, BIRC5, TMEM235, TMC8, TMC6, CRYBA1, TNRC6C, CARD14, MIR4739, FSCN2, FAAP100, GALK1, TTC19, PGS1, ZSWIM7, ADORA2B, C1QTNF1-AS1, C1QTNF1,
SLC25A19, FAM66E, NUFIP2, ENPP7, ITGB4, SAP30BP, ERLN, TAOK1, MIR3678, DNAH17, NCOR1, TIMP2, CEP295NL, RECQL5, SMIM5, ADAM6, PPY2P, CBX8, CBX2, LYRM9, NOS2, CASKIN2, TSEN54, TMEM94, GRB2,
USP36, CBX4, MYO18A, KRT18P55, MYO15B, CCDC40, PYY2, NLK, PIPOX, LLGL2, SNORD4B, SNORD4A, RAB34, TLCD1, RPL23A, SNORD42B, SNORD42A, HIP1, SEBOX, VTN, MIR4723, VMA12, TMEM97, IFT20, SEZ6,
MIR144, MIR451A, MIR451B, MIR4732, CYTH1, TRAF4, NEK8, PROCA1, SUPT6H, SDF2, SARM1, POLDIP2, TNFAIP1, PVALEF, ZNF705B, SEPTIN9, SLC13A2, PHF12, ERAL1, FLOT2, DHRS13, FAM222B, SPAG5-AS1, SPAG5, RSKR,
ALDOC, SLC46A1, BLTP2, TBC1D16, FOXN1, PIGS, UNC119, LPA, OR11H2

Low copy number (1058):
WDR17, TMEM50B, ARHGAP26, ZCWPW2, ATL3, STXBP3, TSPAN15, SHROOM3, PSG7, PSG1, PSG6, LOC100289650, PSG10P, ZNF767P, PPP2R3B, LINC00685, GTPBP6, PLCXD1, BARHL2, CUBN, HYAL1, PSG11, UTS2R, CD7, TEX19,
SECTM1, SLC16A3, CSNK1D, COMTD1, VDAC2, SAMD8, ZNF644, NEUROG3, FAM241B, MRPS16, DNAJC9, PLA2G12B, OIT3, KDM5D, P4HA1, ECD, NUDT13, FAM149B1, DNAJC9-AS1, MYOZ1, DUSP13B, ZSWIM8-AS1, NDST2, OR1E2, OR1E1,
OR3A3, ASPA, SPATA22, DGKH, ZNF503-AS1, TRPV3, ZMIZ1, MRLN, FOXD4L3, ZNG1E, FAM133CP, CISD1, LINC01553, MIR4676, MEGF11, C1orf94, TMEM26, CFAP70, SYNPO2L, MSS51, AGAP5, USP54, DUSP29, PLAU, C10orf55,
OGFOD3, DLG5-AS1, P2RX5, P2RX5-TAX1BP3, EMC6, TAX1BP3, RPS24, POLR3A, POFUT4, CHCHD1, ZSWIM8, CAMK2G, HASPIN, SHPK, TYSND1, SAR1A, RTKN2, EGR2, ADO, NPFFR1, LOC441666, CDK1, ZWINT, PPA1, MIR3924,
TFAM, NDUFB8, HIF1AN, WNT8B, SEC31B, SLF2, KAZALD1, TWNK, MRPL43, SFXN3, MIR608, PDZD7, LZTS2, SEMA4G, PLAAT3, KCNIP2-AS1, KCNIP2, HPS6, MIR3158-1, MIR3158-2, OGA, FGF8, NPM3, POLL, FBXW4,
DPCD, LBX1-AS1, LBX1, DNAJB12, COL4A6, ARHGAP15, DDIT4, TLX1NB, TLX1, MCU, CABCOCO1, HNRNPK, QNG1, MIR7-1, SLC28A3, LINC00856, FOXK2, NRBF2, SEC24C, GLUD1P3, BMS1P4, MACROH2A2, MIR4482, GSTO1, MIR609,
MIR936, COL17A1, SFR1, SLK, CFAP58, SUPV3L1, SRGN, VPS26A, AIFM2, PBLD, HNRNPH3, SNORD98, CCAR1, TACR2, DDX21, SNORA12, CHUK, BLOC1S2, CWF19L1, OLMALINC, SCD, KIFBP, DDX50, HERC4, SGPL1,
SIRT1, PCBD1, DNAJC12, ATOH7, UNC5B-AS1, SLC29A3, PRF1, NODAL, EIF4EBP2, CFAP43, PPIF, ERLIN1, CUTC, NKX2-3, PHYHIPL, SLC25A28, MIR3941, PLEKHA1, ARMS2, NSMCE4A, ZNF33B, MICU1, ATE1, UBE2D1, IPMK,
LINC00839, SPMIP5, PNLIP, PNLIPRP1, PNLIPRP2, PNLIPRP3, CCDC172, VAX1, MIR3663, ANXA7, ENTPD7, COX15, ANXA2P3, SPATA31D5P, SPATA31D4, UBQLN1, IDNK, BTRC, BMS1, MIR5100, ISCA1, TUT7, ANAPC16, RMI1, GKAP1,
GAS1, LOC100506834, NANOS1, FAM204A, PRLHR, TIAL1, PPP3CB, BAG3, INPP5F, MIR4682, MCMBP, AP3M1, RAB40B, FN3K, FN3KRP, NARF, EMX2, EMX2OS, STN1, CTNS, VSIR, PIPSL, SLC35G1, SNORA19, ZNF503-AS2,
ZNF503, CCDC57, DNA2, SLC25A16, KIF27, TET1, HK1, SPATA31D3, SPATA31D1, CNNM1, PKD2L1, GOT1, R3HCC1L, MIR1287, MIR4685, HPS1, MTRNR2L5, PALD1, PDZD8, PLAC9, TMEM254, MARK2P9, MARCHF5, FRA10AC1, INA,
PCGF6, CPN1, ADRA2A, RPL13AP6, MIR4680, BBIP1, PDCD4-AS1, MBL2, CYP2C8, DKK1, ADD3-AS1, SMNDC1, ADD3, PLCE1-AS1, CYP26A1, CYP26C1, TAFA2, GPAM, TBC1D12, EIF3A, CEP55, HHEX, DNMBP-AS1, GADD45G, TNKS2,
NUDT9P1, PPP1R3C, FGFBP3, LOC286238, MIR4289, DYDC2, DYDC1, S1PR3, BTBD16, ZDHHC6, ZNF37BP, BTAF1, CPEB3, NT5C2, MIR4290, ENO4, HSPA12A, MIR2110, TDRD1, ADRB1, MIR4483, PLEKHS1, DCLRE1A, NHLRC2, CASP7,
CKS2, MIR3153, PCGF5, LATS1, NOLC1, PPRC1, LDB1, PITX3, ELOVL3, RHOBTB1, MIR146B, NAA35, DLG5, TLE1, CHST3, LOC494127, LINC02872, PRDX3, RAB11FIP2, MBL1P, WDR45B, RPP30, ACTR3BP5, SEC23IP, HEXD,
CYBC1, ZNF750, VCL, ANKRD1, NOC3L, LINC00999, CDK20, CALHM3, NEURL1, SPATA31C2, TAF5, CTSLP8, SPATA31E1, LOC392364, MIR1307, PSAP, SH3PXD2A-AS1, ATP5MK, TACC2, LINC01501, PYROXD2, ZNF239, ZNF32-AS3, ZNF32-AS2, ZNF32-AS1,
ZNF485, ZNF32, MYPN, ZNF487, CSGALNACT2, TBATA, ZFAND4, C10orf88, FAM24A, FAM24B, LOC399815, DMBT1L1, RPEL1, CTSL, A1CF, ASAH2B, XPNPEP1, PRKG1-AS1, PDCD4, SMC3, DUSP5, HECTD2, SFTPA2, REEP3, EXOC6,
HELLS, SHOC2, LOC286370, ABCC2, FAM13C, PRXL2A, AS3MT, CYP17A1, ACTR1A, PAX2, TRUB1, FHIP2A, SHTN1, KCNK18, HABP2, SECISBP2, IKZF5, PSTK, ANKRD30BP3, MIR3156-1, RSU1P2, ARMH3, ZNF22-AS1, DEPP1, ZNF22,
LOC100130539, NFKB2, PSD, FBXL15, CXCL12, OR13A1, RASEF, CUEDC2, C10orf95-AS1, SLC68A1, C10orf95, SCN5A, GOLM1, ASCC1, SPOCK2, LINC00842, LCOR, ACSM6, LOC642361, SFXN4, MIR4681, BLNK, ENTPD1, CC2D2B, FXYD4,
VWA2, DENND10, CACUL1, TBCD, KAT6B, SEPTIN7P9, LGI1, CTSL3P, RUFY2, PARGP1, GOLGA7B, MARVELD1, CRTAC1, ANKRD2, C10orf62, UBTD1, LINC00619, HNRNPA3P1, TSPAN14, CUZD1, C10orf120, FAM24B-CUZD1, LOC389765, SLC16A9, IFIT5,
BICC1, CYP2C19, DNMBP, FRAT1, FRAT2, WDR11, NUTM2A, LINC00502, ACSL5, NXNL2, BORCS7-ASMT, BORCS7, OPALIN, SLC18A2, CNNM2, SUFU, FLJ37201, LINC00865, KIF20B, LINC00841, GFRA1, BUB3, HMX2, TMEM72, NRAP,
METRNL, RASSF4, CCNJ, SOBP, PARG, ZMIZ1-AS1, LOC440173, TCTN3, DNTT, NCOA4, MIR3157, WDR11-DT, ZNF518A, MSMB, AGAP7P, HTR7, HSD17B7P2, OGDHL, C10orf53, SFTPD, DIRAS2, JMJD1C-AS1, AVPI1, MORN4, PI4K2A,
EXOSC1, PGAM1, HOGA1, ZDHHC16, TEX36-AS1, MIR4295, CYP2C9, WAPL, CCDC6, MIR107, CYP2C18, SLC16A12, HECTD2-AS1, RBP4, MMS19, FFAR4, FLJ37035, TEX36, MMP21, LOC283038, EDRF1, TECTB, OAT, ABRAXAS2, SLIT1-AS1,
GPR26, MIR346, UROS, UNQ6494, MIR4484, BCCIP, ARL3, SFXN2, GBF1, PANK1, SHC3, ARHGAP19, FAM245A, TLE4, HNRNPF, SORBS1, C10orf105, TM9SF3, LOC100129055, ZNF33A, HKDC1, LINC00857, SFRP5, ZFYVE27, MIR1296,
PDE6C, ACADSB, FAM153B, IFIT1, IFIT1B, PGBD3, FAM170B, TMEM273, DRGX, SLC18A3, ZCCHC24, MIR4294, C10orf71, RPL13AP5, LRRC18, VSTM4, MAPK8, ARID5B, NKX1-2, FAM53B, EEF1AKMT2, ZRANB1, CHST15, TUBB8, SEMA4D,
DHX32, SPIN1, TRIM8, MIR4296, HMX3, VPS13A-AS1, RFK, RPSAP9, CEP78, ALDH18A1, UNC5B, FOXB2, C9orf153, NTRK2, LINC00858, GHITM, GPR15LG, PCA3, LRIT2, LRIT1, CDHR1, PDLIM1, CCDC186, ALOX5, ZNF25,
GSTO2, IFIT3, MAT1A, TRPV1, NUTM2D, FGFR2, STOX1, TMEM254-AS1, OPN4, ERCC6, FAM170B-AS1, KIF11, IFIT2, MIR548AU, LRRC20, IDE, GLUD1, FAM25A, WBP1L, PSAT1, ZNF37A, AFAP1L2, CCSER2, AGTPBP1, RRP12,
GRID1-AS1, COL13A1, RGR, RIMS2, SYT15, GPRIN2, SH2D4B, WDFY4, SNCG, ADIRF, MMRN2, C9orf40, CARNMT1, CPXM2, VPS13A, TMEM72-AS1, PIK3AP1, QTGAL, ZNF33BP1, LINC00840, GUCY2GP, CLRN3, NPS, RGS10, TCF7L2,
INSYN2A, GDF10, LOXL4, MIR4679-1, MIR4679-2, ADK, GGT7, ATG3, ZNF365, MTRNR2L7, TRPM6, BACC1, BCL6B, MIR497, RNASEK, MIR195, SLC16A11, SLC16A13, ALOX12, LOC100506713, RNASEK-C17orf49, MIR497HG, CLEC10A, AGAP11, ASGR2,
PLSCR3, ACADVL, MIR324, ELP5, PHF23, DVL2, CTDNEP1, GABARAP, CLDN7, SLC2A4, ASGR1, RNF222, RPL26, SLC25A35, ARHGEF15, RANGRF, YBX2, LOC100128288, KRABD2, NLGN2, ZNF248, TMEM256-PLSCR3, TMEM256, ABLIM1, VTI1A,
FOXI2, MKI67, GNAQ, GDF2, HTRA1, TNFSF13, TNFSF12, TNFSF12-TNFSF13, VAMP2, BORCS6, MIR4521, TMEM107, TNK1, GPS2, EIF5A, NEURL4, ACAP1, ZFAND5, ALDH1A1, SLC35G6, POLR2A, FLJ20518, CNTROB, RBM20, BMPR1A,
RORB, NMRK1, MYOF, DLG4, NDEL1, TRAPPC1, ITGAE, KCNAB3, SCARNA21, CHD3, LOC284023, CHRNB1, SPEM2, SPEM1, TMEM102, FGF11, FANK1, MIR4678, TMEM88, KDM6B, NAA38, CYB5D1, RPL29P2, ZBTB4, TMEM95,
MIR204, GDA, EFNB3, FAS-AS1, FAS, PGM5-AS1, PER1, AURKB, CSTF2T, HES7, ALOX12B, MIR4314, GUCY2D, LHPP, ALOXE3, MINPP1, MYH10, ITGB1, PFAS, SH3PXD2A, ARHGAP19-SLIT1, PTPRE, MIR4297, CTAGE7P, GLRX3,
KCTD11, CASC2, NALF1, PABIR1, LIPF, MIR605, C9orf57, WRAP53, LIPN, LINC00324, CTC1, TMEM252, ZNF488, GOLGA8S, ANKRD22, ACTA2, STAMBPL1, SNORD10, SNORA67, SNORA48, EIF4A1, SENP3-EIF4A1, SENP3, PRKACG, LIPJ,
ALOX15B, FZD8, MIR4683, PLCE1, FRMD3, TLL2, GNA14, CEMIP2, PRUNE2, ENTREP1, BANCR, CALY, MIR3944, FUOM, ZNF511, SPRN, PRAP1, ECHS1, TUBGCP2, RASGEF1A, EBF3, C10orf143, PLPP4, SHLD2P3, LIPM,
PGM5, LOC100288974, C10orf90, MPDU1, CD68, ZEB1-AS1, GJD4, LDB3, ANXA1, LINC00838, CALML3, TUBAL3, NET1, UCN3, CALML5, OSTF1, CREM, LINC01168, ABHD17B, ARHGAP12, PTCHD3P1, LYZL1, LINC01164, BNIP3, PPP2R2D,
C9orf85, LINC00837, BEND3P3, ATRNL1, ADAM8, ANXA11, SCART1, KIF5B, NKX6-2, AGAP6, CTSLP2, MTPAP, MIR378C, CUL2, CCDC7, AKR1C8, MASTL, ACBD5, LRRC37A6P, ANKRD16, IL15RA, PWWP2B, LINC02870, NPY4R, ADGRA1,
SUV39H2, LRRTM3, LRRC27, WAC-AS1, HNRNPA1P33, BAMBI, ODAD2, LYZL2, JMJD1C, MAP3K8, JCAD, SOX15, RPP38, PPIAP30, RPP38-DT, ACBD7, OLAH, RAB18, DCLRE1C, MEIG1, YME1L1, GDI2, TASOR2, FBH1, RNLS,
AKR1C1, GRK5, CDNF, WAC, EPC1, MIR3155B, MIR3155A, DNAH2, CCNY, MKX, C1QL3, LOC399715, VENTX, MIR202, KNDC1, UTF1, FRMPD2, AKR1C2, SGMS1, NMT2, MINDY3, PRPF18, OPTN, PTCHD3, ANK3,
PAPSS2, TJP2, SORCS1, HSPA14, DPYSL4, MIR924HG, LOC283070, RBM17, CH25H, MANCR, LINC00705, PAOX, FAM238B, FAM238A, NRP1, PITRM1-AS1, ZEB1, RBP3, MIR1265, SHLD2, FAM171A1, ANKRD26, GPR158-AS1, PHYH, BEND7,
SEPHS1, MIR548Q, MCM10, UCMA, MGMT, MIR604, MIR938, TIMM23, LOC439994, SAT2, AKR1E2, PDSS1, LIPA, SEC61A2, DHTKD1, GCNT1, THNSL1, KLLN, AKR1C4, NUDT5, CALHM1, ITPRIP, PDE4B, FXN, FXR2,
SHBG, SLIT1, UPF2, APBB1IP, GAD2, AUTS2, CDH23, MIR4480, ENKUR, IL2RA, ARL5B, RET, SORCS3, PITRM1, ATAD1, ATP1B2, PRKCQ-AS1, PRKCQ, MYO3A, LIPK, KLF6, MIR603, NDUFA10, LINC00710, SFTA1P,
CELF2-AS2, DIP2C-AS1, MIR5699, CDC123, LINC00700, TRPM3, NEBL-AS1, CFL1P1, MIR4675, AKR1C6P, JAKMIP3, STK32C, ST8SIA6-AS1, HACD1, ADARB2-AS1, IDI1, LINC00200, IDI2, IDI2-AS1, LARP4B, GTPBP4, PROSER2-AS1, ECHDC3, ABI1, ANKRD30A,
ITIH2, KIN, ATP5F1C, MIR1915, MIR1915HG, SKIDA1, NEBL, SLC39A12-AS1
